GO0050776 regulation of immune response
Rattus norvegicus, miEAA, miRWalk GO mature

microRNAs (1):
rno-miR-23b-3p
